Organism: Homo sapiens
Source: Enrichr library Rummagene signatures
Set type: gene sets mined from supplementary tables of open-access papers
Resource: https://rummagene.com/

Labelled up (349):
ABCA1, ABCA9, ABCG1, ABI3, ABTB2, ACE, ACSF2, ACTA2, ADA, ADAM19, ADGRA2, ADGRF5, ADPRM, AFAP1L1, AFF3, ALDH1A3, ANKRD13B, ANTXR1, APBA1, APLN, APOL1, APOL2, APOL3, APOL4, AQP1,
ARHGAP32, ARHGAP42, ARHGEF3, ARHGEF6, ARL4C, ARRB1, ASS1, ASXL3, ATP8B3, AVPI1, BCL6B, BMERB1, BMP2, CA5B, CABYR, CACNG6, CAMK4, CAMKK1, CASK, CASP7, CCDC85B, CCNA1, CCND2, CCRL2, CD109,
CD2BP2, CD34, CD40, CDH11, CDH13, CDH6, CDKN1C, CEACAM1, CEACAM5, CEACAM6, CEACAM7, CERKL, CES2, CHN1, CHN2, CHRNA1, CHST1, CHST2, CIC, CLCN7, CLEC1A, CMBL, CMKLR1, COL12A1, COLEC12,
COLGALT1, CORO2A, CPNE8, CRACD, CRTAC1, CRY2, CSF1, CTSB, CTSF, CXCR4, CXXC5, CYB5D2, CYBA, CYYR1, DBNDD2, DCHS1, DELE1, DIPK2B, DMTN, DNMT3B, DTNA, DUSP16, DUSP3, EBF4, EFNA1,
EFNA3, EFNB1, ELFN1, ENTREP1, EPN3, EPS8L2, ESPN, ETS1, F2RL1, F2RL3, FABP5, FABP5P3, FADS2, FAM89A, FASN, FAT1, FGFR1, FHL1, FLT4, FMNL3, GAB3, GAS2L3, GDPD5, GGH, GJA4,
GLIS3, GPRC5B, GREB1L, GRK5, GRN, GRPEL2, HCN2, HDAC5, HDAC9, HID1, HLX, HOMER3, HOOK2, HSPA12B, HSPA1A, IFI27, IFI27L1, IFI27L2, IFITM1, IFITM3, INS, IQCE, IQCK, ISOC2, ITGA4,
ITPKB, ITPR3, JCAD, JUNB, JUP, KANK3, KATNB1, KHDRBS3, KIT, KITLG, KLF4, LAP3, LAPTM5, LETMD1, LGALS9, LGALS9B, LGALS9C, LPXN, LRP3, LSS, LYPD6, MAD2L1BP, MCCC2, MDFIC, MDK,
MERTK, MFAP2, MICAL3, MINDY1, MMP15, MN1, MOSPD1, MPP7, MRAS, MRM1, MTG2, MVB12B, MYO18A, MYOZ2, N4BP3, NALF1, NARS2, NAV2, NDRG1, NDRG4, NEDD4L, NEDD9, NES, NFKBIE, NHSL3,
NIBAN1, NID2, NOG, NOSIP, NOX4, NPR1, NR2F6, NT5E, NUTM2A, NUTM2B, NUTM2D, NUTM2E, NUTM2F, NUTM2G, OAF, OGFRL1, OLFML3, PAFAH1B3, PALD1, PAN2, PARM1, PBX1, PCDH12, PCK2, PDE2A,
PDGFB, PGF, PGPEP1, PHLDA1, PHLDB2, PI16, PLA2G4C, PLAU, PLBD2, PLCB1, PLCD3, PLEKHG1, PLEKHM1, PLVAP, POLM, PPP1R16B, PRAG1, PREX1, PRRG1, PRTG, PSG1, PSG3, PSG4, PSG6, PSG7,
PSG8, PSG9, PTPRE, PTPRM, QPCT, RAB11FIP1, RAB36, RAB3B, RAI2, RAMP2, RASIP1, RASSF7, RELB, RGCC, RHBDF2, RHOBTB3, RNF19A, ROBO4, SCARB1, SCUBE1, SEMA3G, SERINC2, SERPINE2, SFRP1, SHROOM1,
SIM2, SIPA1, SLC12A2, SLC16A5, SLC16A9, SLC2A13, SLC2A6, SLC37A1, SLC38A1, SLC39A4, SLC39A6, SLC46A1, SLC6A15, SNAI2, SNCAIP, SNX29, SNX29P2, SORL1, SOX17, SOX18, SPECC1, SPTA1, STK10, STK32B, STMN3,
SULF1, SULF2, SYNE1, SYNE3, TBC1D24, TCIM, TCP11L2, TFPI2, TGFA, TIE1, TIRAP, TMEM132A, TMEM186, TMEM200C, TNFAIP2, TNFRSF21, TNFSF10, TRADD, TRANK1, TRIM16, TRIM16L, TRIM2, TRIM47, TRNP1, TSEN54,
TTC9, TXLNB, UACA, UAP1L1, USP54, VAMP8, VASH1, VAT1, VAT1L, VSIR, VSTM2L, WARS1, WDR19, WNK4, XPR1, ZBTB9, ZFHX4, ZFPL1, ZIK1, ZNF205, ZNF23, ZNF32, ZNF668, ZSWIM4

Gene list: PMC6861289-41598 2019 53490 MOESM11 ESM.xlsx-Up90 Vs6H Ins AND DOWN-Up C Vs Ins6h 340
Study: PMC6861289
